Organism: Candida albicans SC5314
Source: Candida Genome Database phenotype annotations

Genes whose perturbation gives this phenotype (2):
- ZCF29 (Zcf29p): null, homozygous diploid, classical genetics PMID:27736764
- TAC1 (Tac1p): null, homozygous diploid, classical genetics PMID:27736764

Phenotype: resistance to chemicals: decreased (beauvericin)
Parent terms: is a resistance to chemicals: decreased
